Transcription factor: Myod1 (myogenic differentiation 1) (part 5 of 7)
Species: Mus musculus
Database: UniBind robust binding sites
Method: ChIP-seq peaks with a well-placed motif match, within 1000 bases of a transcription start site; from most of the collection's experiments

Genes with a site, most supported first, continued:
Dcakd, Hexim2, ENSMUSG00000078635, ENSMUSG00000085360, Gosr2, C130046K22Rik, Nsf, Arf2, Crhr1, Sppl2c, Mapt, ENSMUSG00000086222, Ddx42, Smarcd2, Nol11, Pitpnc1, Psmd12, Gna13, Gm11696, Slc16a6, ENSMUSG00000086733, 1700092K14Rik, Cd300lb, Cd300ld3, Rab37,
Kctd2, Atp5pd, Trim47, Trim65, Srp68, Prpsap1, Ube2o, Mxra7, Jmjd6, Mettl23, Sec14l1, Cep295nl, Nploc4, Pde6g, Gcgr, Sirt7, Mir6936, Csnk1d, Gm45925, Dtnb, Ldah, ENSMUSG00000112694, Hs1bp3, Cyria, Platr19,
Gm35725, Mir6387, Trib2, ENSMUSG00000097580, Ntsr2, E2f6, ENSMUSG00000113093, Gm47385, Klf11, 4933409F18Rik, Tmem18, Gm19056, Gm18622, Twist1, Tspan13, Bzw2, Ankmy2, Dgkb, Gm18442, Coch, Nubpl, Arhgap5, Mettl28, Srp54a, ENSMUSG00000112348,
Brms1l, Nkx2-9, Pax9, Sstr1, Sec23a, ENSMUSG00000084660, Mgat2, Rpl36al, Klhdc2, 5830428M24Rik, Sos2, Sav1, Psma3, Jkamp, Snapc1, Sertad4b-ps, Gm11042, ENSMUSG00000113031, Ppp2r5e, Esr2, ENSMUSG00000112545, Gm47765, Gm30025, Cox16, Gm47080,
Pcnx1, Acot1, Acot6, Mideas, Zfp410, Gm47484, Isca2, Npc2, Gm48709, Eif2b2, Gm46369, Lrrc74a, Zdhhc22, Ahsa1, ENSMUSG00000106561, Gm18615, ENSMUSG00000084566, Gtf2a1, ENSMUSG00000086689, Gm18749, Rpl17-ps2, Gm48147, Psmc1, Gm53034, ENSMUSG00000090185,
Glrx5, ENSMUSG00000113722, Atg2b, Gskip, Papola, Eml1, Gm22079, ENSMUSG00000113478, Mir431, Mir341, Mir1188, Ppp2r5c, Hsp90aa1, Zfp839, Rcor1, Amn, Mark3, 2810029C07Rik, ENSMUSG00000112991, Gm15995, 5033406O09Rik, Tmem179, Cep170b, Gm47474, Jag2,
Brf1, 9230104M06Rik, Tmem121, ENSMUSG00000106420, Vipr2, Cdca7l, Itgb8, Gtpbp4, Gm48887, Ggps1, Arid4b, Gm32526, Cdk13, Rala, ENSMUSG00000113528, Mir1983, Prss16, Zfp322a, ENSMUSG00000104750, H3c7, ENSMUSG00000075029, Acot13, Tdp2, D130043K22Rik, Sox4,
Gm23206, Gm11369, Gm29675, Gm6093, Gm47916, Bphl, ENSMUSG00000088573, Gm47127, Gm47751, Dsp, ENSMUSG00000103789, ENSMUSG00000114491, Pak1ip1, A730081D07Rik, ENSMUSG00000114585, Jarid2, ENSMUSG00000113553, Mylip, ENSMUSG00000089211, Fam120a, Fbxw17, S1pr3, Secisbp2, Higd2a, Nop16,
Mir6944, Tmed9, Caml, Slc25a48, Hnrnpa0, Qng1, Hnrnpk, Rmi1, Gm49393, Gm3325, Zfp808, Mir3074-1, Mir24-1, ENSMUSG00000102282, Slc71a2, Ptdss1, Zfp712, ENSMUSG00000114516, Rslcan18, Gm17039, Gm28044, Zfp953, Zfp456, Gm28041, Zfp459,
Zfp87, Gm26965, Tent4a, Ice1, Slc12a7, Gm47467, ENSMUSG00000081816, ENSMUSG00000114256, ENSMUSG00000114372, Gm55122, Tmem161b, A230107N01Rik, Rasa1, Ckmt2, Gm4814, Cmya5, Ap3b1, Gm9776, Polk, Gm48575, Hexb, Gm807, Smn1, Ocln, Gm48596,
Rad17, ENSMUSG00000052293, ENSMUSG00000078941, Kdg4, Ppwd1, Cenpk, Adamts6, Rab3c, ENSMUSG00000109853, ENSMUSG00000114307, Mtrex, Dhx29, Snx18, Itga1, Gm49395, Gm18759, 4833420G17Rik, Gm3164, Pdhb, Gm48370, Cadps, Top2b, Rpl15, Nkiras1, Ube2e1,
ENSMUSG00000114224, Zswim8, ENSMUSG00000088873, Arf4, ENSMUSG00000090861, Glt8d1, Spcs1, Sema3g, Dnah1, Gm49217, Gm49309, ENSMUSG00000088487, Timm23, Parg, 1700024G13Rik, Gdf10, Gm49024, Nrg3, Prxl2a, Gm49125, Bmp4, Cnih1, Gm48933, Mir378c, Gch1,
Lgals3, Otx2os1, Armh4, Slc39a2, Trdv1, Trdj1, Trdd2, Or6e1, ENSMUSG00000096030, Myh6, Dcaf11, ENSMUSG00000053588, Irf9, Gm25887, Tgm1, Mcpt8, Parp4, Gja3, Sap18, Mir3077, Micu2, ENSMUSG00000097303, Amer2, ENSMUSG00000115627, 1700109G14Rik,
Spryd7, Gm21021, Mtmr9, Gulo, Chrna2, Stc1, ENSMUSG00000114833, R3hcc1, Bin3, Gm49417, Xpo7, Gfra2, Gm41206, Sucla2, Gm49164, Rubcnl, Gm48968, Ccdc122, Lacc1, Gm48955, Rgcc, Wbp4, Gm9748, Diaph3, Pcdh9,
Gm41230, Prr30, Obi1, Rbm26, Slitrk1, Abcc4, Dnajc3, ENSMUSG00000115146, Stk24, Gpr183, Clybl, Pcca, Itgbl1, Gm49232, C7, Dab2, Cplane1, Zfr, Gm49119, Ank, Otulinl, Ctnnd2, Dap, Gm49300, Gm49214,
Rpl30, ENSMUSG00000115685, Vps13b, Cox6c, ENSMUSG00000115009, Dpys, Gm49439, Gm49452, Rad21, Ext1, Mal2, Gm49211, Atad2, Lratd2, Gm41336, Phf20l1, Gm17140, Ndrg1, Gm19199, Chrac1, Gm53029, Eef1d, Tigd5, Ccdc166, Eppk1,
Parp10, Hsf1, Bop1, Adck5, ENSMUSG00000116413, Apol10b, Mpst, H1f0, Gm49544, Gcat, Pla2g6, Ddx17, Cbx7, Rps19bp1, Ep300, ENSMUSG00000080527, ENSMUSG00000103520, Pnpla3, Mir6392, Shisal1, Rtl6, Gm6847, AU022754, Ttc38, Gm22818,
ENSMUSG00000115918, Tubgcp6, Cpt1b, Syt10, Cpne8, Gm15383, Gxylt1, Adamts20, Twf1, Endou, Pfkm, ENSMUSG00000097414, Tuba1a, Gm49450, Kcnh3, Cox14, Gm20564, Tmt1a, Atg101, ENSMUSG00000105236, Espl1, Gm49479, Pfdn5, Prr13, Npff,
ENSMUSG00000099099, Hoxc9, Gm49509, Zfp174, Trap1, Hmox2, Anks3, Dnaaf8, Gm23706, Dexi, ENSMUSG00000076258, Gm9961, Parn, A930007A09Rik, ENSMUSG00000083536, Cep20, ENSMUSG00000084792, Ccdc116, Ydjc, Med15, Gsc2, Slc25a1, Dgcr6, Prodh, Gnb1l,
Rtl10, Septin5, 2510002D24Rik, Gm28539, Gm49745, Gm49744, Vwa5b2, Gm49748, Gm15651, Rfc4, ENSMUSG00000116733, Masp1, Gm45338, Mb21d2, Plaat1, Atp13a4, Tmem44, Lsg1, ENSMUSG00000116946, Bdh1, Gm15743, Gm26419, Gm25848, Smbd1, 1700007L15Rik,
1600019K03Rik, Gm49662, Golgb1, Gm49599, Polq, Arhgap31, Lsamp, Zdhhc23, Sidt1, Gtpbp8, ENSMUSG00000088083, Bbx, Mir6363, ENSMUSG00000022639, Zpld1, Mir5118, Zbtb11, ENSMUSG00000102101, Pcnp, Arl13b, Epha3, Btg3, 4930478L05Rik, Gabpa, Atp5pf,
ENSMUSG00000116885, Synj1, ENSMUSG00000087354, Paxbp1, 4931406G06Rik, Dnajc28, ENSMUSG00000051297, Gm49723, Sim2, Erg, Gm6599, Dscam, B230307C23Rik, ENSMUSG00000097874, ENSMUSG00000023795, Gm8376, 4930452A19Rik, Gm37332, Mrpl18, Tcp1, Acat2, Sod2, ENSMUSG00000085705, Dll1, Pdcd2,
Gm5165, Zfp52, 9330136K24Rik, Zfp983, ENSMUSG00000117070, Zfp820, Zfp943, Zfp942, Zfp994, Zfp944, Zfp758, Zfp946, Zfp213, Gm53023, Pkmyt1, Paqr4, Mir5125, Elob, Gm50071, ENSMUSG00000095396, Syngr3, Noxo1, Gfer, Ift140, Tsr3,
Gnptg, Ube2i, Prss34, Cacna1h, ENSMUSG00000117741, Antkmt, Metrn, Gm50367, Wdr24, D630044L22Rik, Nme4, Gm50275, Kifc5b, Phf1, Mir3083, Zbtb9, Gm50253, Lemd2, Grm4, Smim29, ENSMUSG00000116884, Rps10, ENSMUSG00000087387, Gm49804, Gm49802,
Mapk14, Pi16, Mtch1, Pim1, Tbc1d22b, Tmem217, Tmem217b, Gm28052, ENSMUSG00000086534, Tuba-rs1, Tmprss3, Pdxk-ps, Zfp799, Adamts10, ENSMUSG00000092512, Ring1, Mir219a-1, Gm26940, Mir219c, Rnf5, Sapcd1, Gm16181, Ddx39b, Gm22589, Ier3,
Mir877, 2410017I17Rik, Zfp57, Gabbr1, Clic5, ENSMUSG00000117217, 1600014C23Rik, Mad2l1bp, Polr1c, Yipf3, Dlk2, Cul7, Nfya, Gm49896, Kif6, Zfp959, Plin5, Fem1a, Arrdc5, Uhrf1, Lonp1, Dus3l, Alkbh7, Nudt12, Gm49866,
Ppp4r1, Gm49938, Gm49940, Arhgap28, Slc30a6, Ttc27, Fez2, Atl2, Map4k3, ENSMUSG00000054957, ENSMUSG00000117446, Thada, Lrpprc, Six3os1, ENSMUSG00000098828, ENSMUSG00000099317, Six3, Gm28528, Six2, Prkce, ENSMUSG00000095035, Msh2, Gm50040, Fbxo11, Gm4832,
ENSMUSG00000117369, Gm1976, Gm20939, Zfp438, ENSMUSG00000117652, Mkx, ENSMUSG00000117356, Gm37148, Colec12, LOC118568368, Gm50079, Rbbp8, Gm50069, ENSMUSG00000117536, Zscan30, Mocos, 4930578E11Rik, Bin1, Epb41l4aos, Gm23639, Gm10548, Wnt8a, ENSMUSG00000062742, ENSMUSG00000091842, Gm50399,
Nrg2, ENSMUSG00000065145, Pcdhac2, Taf7, Pcdhgc3, Diaph1, Pcdh1, Pcdh12, ENSMUSG00000083766, Gm5820, Gm15334, Gm50395, Plac8l1, Lars1, ENSMUSG00000084959, ENSMUSG00000118074, Trim36, ENSMUSG00000103616, Pggt1b, Sema6a, Tnfaip8, Zfp474, Aldh7a1, ENSMUSG00000118153, Chsy3,
Mir7220, Bvht, ENSMUSG00000097324, Htr4, Fech, Zfp532, ENSMUSG00000117992, Gm50154, Gm50165, Gnal, Mppe1, Psmg2, Cep76, Smad4, Ska1, Mbd1, Acaa2, ENSMUSG00000088689, Gm23119, Gm23301, Gm26202, Snord58b, ENSMUSG00000118311, Hdhd2, Pias2,
Kcng2, D330025C20Rik, Ctdp1, Gm50209, Mbp, Gm50419, Cndp2, Gm50428, Mrpl21, Ighmbp2, Ndufv1, Clcf1, Ankrd13d, Rbm4b, Rbm14, Gm21992, Zdhhc24, Gm54420, Sf3b2, Gm50203, Sart1, ENSMUSG00000117959, Tsga10ip, Mir6990, ENSMUSG00000118280,
Wdr74, Tmem179b, Zbtb3, Bscl2, Eef1g, Ms4a6c, Ms4a6b, Gcnt1, Pcsk5, Anxa1, C730002L08Rik, Mamdc2, Smarca2, Gm50425, Ranbp6, Il33, ENSMUSG00000118329, Papss2, Atad1, Pten, ENSMUSG00000098670, Kif20b, Rpp30, Gm32081, ENSMUSG00000069554,
Tbc1d12, Tll2, Tm9sf3, ENSMUSG00000088220, Pgam1, Zdhhc16, Exosc1, Hoga1, Scd2, ENSMUSG00000117796, ENSMUSG00000117848, Ldb1, 4833438C02Rik, Taf5, Atp5mk, Slk, Gm16299, Zdhhc6, Vti1a, Ccdc186, Pdzd8, Rab11fip2, ENSMUSG00000091378, Prlhr, Dennd10,
Grk5, Dhtkd1, Ankrd16, Fbh1, Gm38014, Pter, Vim, Skida1, Mir7655, Mllt10, Bmi1, Ptf1a, Ptf1aos, Il1rn, Gm13415, Nsmf, ENSMUSG00000092845, Tmem210, Dpp7, Entpd2, Traf2, Qsox2, Card9, Notch1, Snora43,
Med22, Rpl7a, Gm23969, Rexo4, Col5a1, Mir3088, Ntng2, 6530402F18Rik, ENSMUSG00000088348, Cstad, Gm32316, Gm13405, Nup214, Pomt1, ENSMUSG00000086216, Ptges2, Ttc16, Ptrh1, ENSMUSG00000085742, Hspa5, Traf1, Gm43761, Zbtb6, Rabgap1, Arpc5l,
Ppp6c, Gm13481, Acvr2a, Kif5c, Lypd6b, Mmadhc, Gm13483, Arl6ip6, Prpf40a, Gpd2, ENSMUSG00000054181, Upp2, Ccdc148, Gm13574, Itgb6, Rbms1, ENSMUSG00000088340, Ifih1, Grb14, Erich2, Erich2os, Cybrd1, Pdk1, Scrn3, Cirsr,
Gm13703, Hoxd9, Gm28793, Ift70a1, Pde11a, Plekha3, Gm25420, Ube2l6, Psmc3, Gm13778, Creb3l1, ENSMUSG00000086980, Prdm11, Iftap, Slc1a2, ENSMUSG00000077236, Depdc7, Qser1, Eif3m, Kif18a, Muc15, Gjd2, Gjd2os, D330050G23Rik, Gm36979,
Bub1b, Chst14, Vps18, Chp1, Exd1, Itpka, Tyro3, Pla2g4b, Tgm5, Serinc4, Gm14019, ENSMUSG00000087017, Adra2b, Kcnip3, Stk35, Snord110, ENSMUSG00000082985, Itpa, Slc4a11, Adam33, Adissp, Plcb1, Plcb4, Ndufaf5, Esf1,
Dstn, Gm11763, ENSMUSG00000001768, A930019D19Rik, Foxa2, Pygb, Ninl, Nanp, Tmem74b, Gm14153, Dnmt3c, Cbfa2t2, Eif2s2, Itch, Cep250, Cpne1, Rbm12, Gm28036, ENSMUSG00000098755, Rab5if, 5430405H02Rik, Dsn1, 2010009K17Rik, 1700060C20Rik, Actr5,
Top1, Chd6, Gm45447, Sdc4, Cd40, Slc2a10, Gm14267, ENSMUSG00000093063, Cse1l, Gm17096, Gm11470, Gm23201, ENSMUSG00000077698, Rnf114, Ptpn1, Atp9a, Zfp64, ENSMUSG00000085158, Rae1, Psma7, Ss18l1, Rps21, Mir3091, Mir1a-1, Mir133a-2,
Dido1, Mir124a-3, ENSMUSG00000098051, Gm25879, Stmn2, ENSMUSG00000103011, Mir124-2hg, Crh, Gm43672, Mir3092, Tnik, Sec62, ENSMUSG00000097786, Pik3ca, Acad9, Trpc3, ENSMUSG00000054779, Gm42752, ENSMUSG00000086181, Intu, ENSMUSG00000103843, Gm37843, 5031434O11Rik, Gm37261, Cog6,
Gm42899, Gm43804, Smad9, Tsc22d2, Igsf10, Gm38186, Tgif1-ps, P2ry1, Kcnab1, Veph1, 1110032F04Rik, Gm17641, Ift80, Smc4, Nmd3, Ctso, Gucy1a1, Tlr2, Fhip1a, Etv3, Prcc, Mef2d, Rhbg, Mir7011, Lmna,
Ash1l, Dap3, Scamp3, Entrep3, ENSMUSG00000086718, Mtx1, Adar, Gm24046, ENSMUSG00000105082, Npr1, Snapin, S100a10, ENSMUSG00000097515, Gm42463, Gm42464, Snx27, Cgn, ENSMUSG00000084846, Gabpb2, Gm16740, Ensa, Ca14, Anp32e, Rbm8a, Acp6,
Wars2, Tbx15, 4930406D18Rik, Tent5c, ENSMUSG00000053957, Ttf2, Gm42679, Gm42816, ENSMUSG00000106545, Phtf1, Phtf1os, ENSMUSG00000084653, Tafa3, Ppm1j, Gm43331, 2010016I18Rik, Cym, Cyb561d1, Stxbp3, Gm43109, Gm42892, Ptbp2, ENSMUSG00000084674, Arln, 4933405D12Rik,
Prss12, ENSMUSG00000105784, Tram1l1, Neurog2, Gm43652, 6330410L21Rik, Pla2g12a, Etnppl, Rpl34, Gm42997, Gm42872, Cenpe, Gm19708, Rap1gds1, Pdlim5, Gbp3, Col24a1, ENSMUSG00000048652, Gm37803, Gm43575, ENSMUSG00000106515, Usp33, Zzz3, St6galnac3, Slc44a5,
Lhx8, Gm37482, Depdc1a, Fam110b, Sdcbp, Rps11-ps3, Ccne2, Cibar1, Necab1, Coq3, Klhl32, Ufl1, Fut9, ENSMUSG00000095588, Platr9, Gm12368, Rigi, ENSMUSG00000082008, ENSMUSG00000094959, Mir5123, Spink4, Ubap1, ENSMUSG00000087623, Rpp25l, Ccdc107,
Rmrp, Spag8, Tmod1, Ncbp1, Tstd2, Coro2a, ENSMUSG00000086267, ENSMUSG00000081504, Rad23b, Elp1, Abitram, Inip, Mup6, ENSMUSG00000081755, Slc31a1, Fkbp15, Hdhd3, Tnfsf8, Gm11228, Gm12421, Sh3gl2, Dmrta1, Plaa, Jun, Junos,
ENSMUSG00000084939, Tm2d1, ENSMUSG00000088548, ENSMUSG00000092763, Dynlt5, BB031773, Slc35d1, Oma1, Glis1, ENSMUSG00000092723, ENSMUSG00000028612, Tut4, ENSMUSG00000082771, Foxe3, Stil, Mknk1, Dmbx1, ENSMUSG00000028700, Gm12951, Eif2b3, Rps8, Gm26330, Snord55, Rnf220, Atp6v0b,
Med8, Szt2, P3h1, AU022252, Rimkla, Frg2f1, Zmpste24, Rlf, 1700021L23Rik, Utp11, Gm12915, Snip1, Stk40, Mnmip1, Clspn, Gm12941, Phc2, Tssk3, Fam229a, ENSMUSG00000073753, Hcrtr1, Tinagl1, Fabp3, ENSMUSG00000073752, Ythdf2,
Med18, Gm12981, Rpa2, Ppp1r8, Fgr, Rps6ka1, ENSMUSG00000085009, Gm12985, Eloa, ENSMUSG00000059291, ENSMUSG00000066178, Gm23834, ENSMUSG00000092848, ENSMUSG00000093294, ENSMUSG00000101493, Ldlrad2, Eif4g3, Mul1, ENSMUSG00000092909, Gm52956, Mrto4, Emc1, Iffo2, Rcc2, Padi6,
Mfap2, Fbxo42, Cplane2, ENSMUSG00000085395, Zbtb17, Tmem51, Tmem51os1, Zfp268, Gm21411, 2510039O18Rik, Nppa, Mtor, Casz1, Cort, Mir5616, Tmem201, Spsb1, ENSMUSG00000098385, Icmt, ENSMUSG00000097871, Pank4, Ski, Atad3aos, Acap3, Pusl1,
Ube2j2, B3galt6, Wdr46-ps, Mterf1b, Zfp804b, Rundc3b, Gm42446, Cacna2d1, Gm29254, A630072M18Rik, Orc5, 6030443J06Rik, Pus7, Rint1, Asic3, Gbx1, Chpf2, 1500035N22Rik, Galnt11, ENSMUSG00000054116, Xrcc2, Actr3b, Nom1, Mnx1, Mir1960,
Gm9924, Ppm1g, Ift172, Mrpl33, Plb1, Prr14l, Letm1, Nelfa, Poln, Haus3, Slc75a1, Msantd1, Lrpap1, ENSMUSG00000103608, Gm43377, Grpel1, 2210406O10Rik, Gm40318, Ppp2r2c, Stk32b, Stx18, Slc2a9, Gm7854, Cc2d2a, Gm42982,
ENSMUSG00000104342, Sel1l3, Gm25608, Gm43721, Fam114a1, Mir574, Gm43290, Pds5a, Rhoh, Gm43790, Bend4, ENSMUSG00000097840, Kctd8, ENSMUSG00000093129, Gabrb1, ENSMUSG00000105489, Slc10a4, Ociad1, Clock, Gm7467, Nmu, Cep135, Cracd, ENSMUSG00000103529, Aasdh,
Mir5098, Polr2b, Noa1, Adgrl3, Uba6, Slc4a4, Cox18, Gm43086, Ereg, Gm19610, Btc, Rchy1, Thap6, Naaa, ENSMUSG00000060183, Gm2673, ENSMUSG00000088777, Stbd1, Gm43682, Gm18702, ENSMUSG00000095133, Hsd17b11, ENSMUSG00000097877, Thoc2l, Zfp326,
Barhl2, Gm43423, Tgfbr3, Glmn, Rpap2, Dipk1a, Ccdc18, Tmed5, ENSMUSG00000072762, Zfp932, ENSMUSG00000097863, Plcxd1, Ep400, Gm15559, Gm43677, Gm26897, Crybb1, Usp30, Mmab, Mvk, Tchp, Gm9936, Cox6a1, ENSMUSG00000107288, Tmem233,
Suds3, ENSMUSG00000086047, Gm43342, 4930413E15Rik, Erp29, Mapkapk5, Adam1a, Gm42878, Aldh2, Gm42879, Mir7031, A930024E05Rik, Setd1b, AI480526, Cfap251, Kntc1, Rsrc2, Gm43340, Ncor2, Scarb1, Dhx37, Bri3bp, Gm43474, Ran, Sfswap,
ENSMUSG00000104873, Vkorc1l1, Ndufa12-ps, Gm42992, Gm42989, Gm42884, Eif4h, Abhd11, Gm43372, Bud23, Dnajc30, Nsun5, Styxl1, Mdh2, Gm15701, Prkrip1, Cldn15, Fbxo24, Agfg2, Sp110-ps2, Cnpy4, Taf6, C130050O18Rik, Uncx, Tmem184a,
ENSMUSG00000087248, Mad1l1, Mrm2, Nudt1, Kif19b, Amz1, Gm43378, Grid2ip, Daglb, Aimp2, ENSMUSG00000079109, Lmtk2, Nptx2, Gsx1, Cdx2, Slc46a3, Gm15406, Kl, Rfc3, Gm42642, Gm43197, Col1a2, Gm43921, Casd1, Sgce,
Gm36406, Fam3c, Wasl, Gcc1, Arf5, Gm26021, Smo, Mest, Gm37728, Gm43800, Cnot4, ENSMUSG00000029837, Atp6v0a4, Ift56, Hipk2, Braf, Gm26833, Agk, Trbv12-1, Gm44284, Cul1, ENSMUSG00000052241, Zfp212, Malsu1, Skap2,
Gm44077, Hoxa10, Plekha8, Gars1, Avl9, Lancl2, Nap1l5, Igkv11-114, Krcc1, Mir8112, Gm44110, Immt, Gm44771, Tmem150a, Sh2d6, Gm32591, Aup1, Htra2, Slc4a5, Mob1a, Actg2, Vax2, Vax2os, ENSMUSG00000098848, Ankrd53,
1700124L16Rik, Nagk, Gm33024, Gm44127, Spr-ps1, Tprkb, Nat8f1, ENSMUSG00000093162, Gm44417, Gm44418, Prokr1, Isy1, Abtb1, Podxl2, Gm44002, Gm45215, Slc6a6, Sumf1, Arl8b, Setd5, Gt(ROSA)26Sor, Gm43935, Jagn1, Sec13, Pparg,
Gm44157, Efcab12, Cxcl12, Zfp239, ENSMUSG00000042087, Ninj2, Tmem121b, Bid, Ptms, Iffo1, Mrpl51, Ncapd2, Prmt8, Tspan9, Itfg2, Gm26160, Magohb, Gm44958, ENSMUSG00000108196, Dusp16, Mgp, Rerg, Pde3a, ENSMUSG00000100707, Pyroxd1,
Lmntd1, ENSMUSG00000085414, Mrps35, Pthlh, ENSMUSG00000070995, Caprin2, Cacng7, Leng8, D030047H15Rik, Dnaaf3, Kmt5c, Rasl2-9, Zscan18, ENSMUSG00000109594, Zfp329, Pnma8a, Fbxo46, Gpr4, Polr1g, Apoc2, Gm44659, Pvr, ENSMUSG00000090075, Zfp108, Irgq,
Atp1a3, B3gnt8, Prx, Hipk4, Pld3, Zfp60, Eid2, Lgals7, Ggn, Gm44872, Gm26920, Zfp566, Nfkbid, Arhgap33, Hspb6, Proser3, Mir9769, Rbm42, Haus5, Gm21982, Sbsn, Gm29439, Gm17077, Uba2, Cebpg,
ENSMUSG00000108333, Rhpn2, Ankrd27, Pdcd5, Zfp619, Vstm2b, A230077H06Rik, Zfp715, Iglon5, 1700028J19Rik, 2410002F23Rik, Gm28496, Gm7238, 1700008O03Rik, Gm45124, Nr1h2, Ap2a1, Nosip, Prrg2, Rpl13a, Flt3l, Slc6a16, Lin7b, Snrnp70, Kcna7,
Bax, Fgf21, Lmtk3, Emp3, Abcc8, Gm45311, Tsg101, Tmem86a, Gm45474, Ptpn5, ENSMUSG00000092856, Nipa1, Gm44644, Gm27252, E030018B13Rik, Gm44752, Gm44753, 4833412C05Rik, Nr2f2, Gm29295, Mctp2, ENSMUSG00000108778, Gm44553, Gm44686, ENSMUSG00000091890,
Gm10619, ENSMUSG00000108448, Gm44835, AU020206, Mrps11, Mrpl46, Mfge8, Mesp1, Anpep, Man2a2, Gm44851, Crtc3, Wdr73, Ap3b2, Bnc1, ENSMUSG00000052779, Gm44919, Gm44723, Il16, Gm39043, ENSMUSG00000092429, Or6f1, Gm44996, Hikeshi, Dlg2,
Ccdc90b, Ints4, Rps3, Snord15a, Neu3, Ppme1, C2cd3, Gm44571, Relt, Folr1, Lrrc51, Or51ac3, Gm45819, Usp47, ENSMUSG00000085945, Pde3b, 4933406I18Rik, Sox6, Vps35l, ENSMUSG00000108979, Gm37518, Lyrm1, Dcun1d3, Mettl9, Scnn1g,
Dctn5, Palb2, Kdm8, Sbk1, Spns1, Atxn2l, Eif3c, Gm25579, Gm57854, Gm44854, Kctd13, Qprt, Cd2bp2, Sephs2, Gm44729, Phkg2, Gm28198, Zfp629, Gm44760, ENSMUSG00000108479, Bag3, Gm44674, Mcmbp, Wdr11, Pstk,
Edrf1, ENSMUSG00000108478, D7Ertd443e, Mki67, Gm9341, Bnip3, Cfap46, Mir6401, Zfp511, Scart2, Or13a24, Zfp941, Sirt3, Psmd13, Ano9, Hras, Lrrc56, Irf7, Slc25a22, Pidd1, Cracr2b, Chid1, Ap2a2, Krtap5-22, Lsp1,
Phlda2, Mir7064, Tnfrsf23, Mir3105, Fgf15, Insr, Pex11g, Xab2, Pet100, Map2k7, Gm49320, Ccl25, Elavl1, Gm45117, Gm45073, 4833411C07Rik, Gm44716, Adprhl1, Coprs, Angpt2, 6820431F20Rik, Defb52, Sfrp1, Gm39147, Lsm1,
Bag4, Brf2, Dusp26, Saraf, Gm45349, Ppp1r3b, Gm45469, Eri1, Lrp13, Pdgfrl, Irf2, Gm16675, Cdkn2aip, Galnt7, ENSMUSG00000110289, Hpf1, Spock3, Cpe, Tma16, Gm32568, Gm39185, Ints10, Ndufa13, Sugp1, Mau2,
Cope, Ddx49, ENSMUSG00000110052, Gm45546, Il12rb1, Ccdc124, Niban3, Unc13a, Fcho1, Cib3, Gm11034, Hmgn2-ps, Mcm5, Nr3c2, ENSMUSG00000074235, ENSMUSG00000087750, Gm45288, Anapc10, Abce1, Gab1, ENSMUSG00000109587, Usp38, Rnf150, Or10k2, Gipc1,
Adgrl1, Samd1, Rad23a, Farsa, Rnaseh2a, Get3, Dhps, Vps35, Orc6, Dnaja2, N4bp1, ENSMUSG00000098434, Gm2694, Gm27016, Heatr3, ENSMUSG00000055968, Mir7071, Tent4b, ENSMUSG00000099812, Irx5, Herpud1, Gm15890, Nlrc5, Polr2c, Csnk2a2,
Slc38a7, Gm22148, Pdp2, ENSMUSG00000064494, E2f4, Edc4, Dpep2, Esrp2, 1810019D21Rik, Sntb2, Gm22085, Nfat5, Txnl4b, Phlpp2, Gm17344, Sf3b3, Fcsk, ENSMUSG00000118613, Clec18a, 4933408N05Rik, Kcng4, Zdhhc7, A130014A01Rik, A330074K22Rik, ENSMUSG00000104484,
Foxf1, ENSMUSG00000098560, Zcchc14, Klhdc4, Slc7a5, ENSMUSG00000074052, Ca5a, ENSMUSG00000093124, Aprt, Pabpn1l, Mir6396, A530010L16Rik, Ankrd11, Cpne7, Chmp1a, Spata33, Cdk10, ENSMUSG00000094956, ENSMUSG00000095410, 4732419C18Rik, Gm45866, Rab4a, Pgbd5, Fsaf1, Gnpat,
4930567H12Rik, Gm45805, Gm10722, Gm11168, Gm10720, Gm10719, Gm10718, Gm10717, Gm10715, Gm48674, Sesn3, Amotl1, Vstm5, Taf1d, Slc36a4, Zfp560, ENSMUSG00000110910, Zfp426, Fbxl12os, Gm48069, Eif3g, Mir1900, Gm47079, Fdx2, Gm49373,
Kri1, Carm1, Spc24, Ccdc159, Tmem205, Zfp653, Gm49318, Anln, Bmper, Npsr1, Gm5120, Jam3, Gm37192, Hyls1, Pate2, Tmem218, Or8b57, Or4d5, Gm48710, Gm8707, Arhgef12, Pou2f3, Gm30373, ENSMUSG00000111283, Cbl,
ENSMUSG00000060467, Rps25, Trappc4, Cd3g, Mpzl2, Fxyd6, Cep164, Pafah1b2, Nnmt, ENSMUSG00000111570, Zw10, ENSMUSG00000105991, Sik2, 4930550C14Rik, Snx33, Imp3, Snupn, Cox5a, Cyp1a1, Gm47174, Loxl1, Nptn, Gm47271, Bbs4, Gramd2a,
ENSMUSG00000111180, Rpl4, Zwilch, Snapc5, Gm48855, Megf11, ENSMUSG00000095892, Kbtbd13, Rbpms2, BC050972, Lactb, Gm22145, C2cd4b, ENSMUSG00000111631, Gm6018, Myo5c, Cgas, ENSMUSG00000111336, ENSMUSG00000111492, ENSMUSG00000111827, Senp6, Gm20648, Lca5, Gm8226, Dop1a,
Me1, Gm2324, Nt5e, Chst2, Gm37805, Atr, 1700065D16Rik, Xrn1, ENSMUSG00000097777, Tfdp2, Rnf7, Clstn2, Mrps22, Sox14, Pccb, Gm5627, Srprb, Aste1, Nek11, Glyctk, Alas1, Pcbp4, Gm28959, Parp3, Rrp9,
Gm17118, Gm9917, Rbm5, Traip, Uba7, ENSMUSG00000088955, Apeh, Bsn, Gm37247, Ccdc71, Usp19, Qars1, Ip6k2, Celsr3, Pfkfb4, Gm38004, Nradd, Ccdc12, Als2cl, Tmie, 4930520O04Rik, Crtap, ENSMUSG00000097821, Acaa1a, Acvr2b,
Slc25a38, ENSMUSG00000111498, ENSMUSG00000110730, Sec22c, Gask1a, Gm26797, Abhd5, Gm47128, ENSMUSG00000110834, Tfe3, Lancl3, Dynlt3, H2al3, ENSMUSG00000083419, Kdm6a, Rp2, Mir5617, Il13ra1, Tmem255a, Lamp2, Apln, ENSMUSG00000089443, Gm15036, Gpc3, Plac1,
Pabir2, Arhgef6, Zic3, Mtmr1, Mir105, Zfp275, Slc6a8, Idh3g, Ssr4, Emd, Mir7091, Fam50a, ENSMUSG00000015290, Gm23320, Tsga8, Gm23454, Pcyt1b, Zfx, Gpr165, Gm14802, Foxo4, Nhsl2, Gm14860, ENSMUSG00000081748, Armcx2,
Tmsb15a, Morf4l2, Slc25a53, Nrk, Mid2, Lrch2, Fgd1, Huwe1, Ribc1, Smc1a, Gpr173, 3010001F23Rik, Ptchd1, Gm15156, Cnksr2, Eif1ax, Bclaf3, Map3k15, Rai2, Reps2, Syap1, Gm15227, ENSMUSG00000086695, Sox17, Gm37587,
Rgs20, ENSMUSG00000079671, Mybl1, Snhg6, ENSMUSG00000083422, ENSMUSG00000094979, Cpa6, Gm24173, Gm23169, Gm7634, Rpl7, Crispld1, Gm16070, Paqr8, 6720483E21Rik, Gm7094, ENSMUSG00000099343, Kcnq5, Sdhaf4, Col19a1, Phf3, Gm4785, Gm37905, Bag2, Gm38157,
Gm26788, ENSMUSG00000103001, ENSMUSG00000101223, Gm38336, ENSMUSG00000102202, Cox5b, Gm37506, ENSMUSG00000089767, Cracdl, Eif5b, Txndc9, Gm37062, ENSMUSG00000102984, Aff3, Lonrf2, Rpl31, Slc67a2, ENSMUSG00000097063, ENSMUSG00000100269, Tpp2, Bivm, Ercc5, Gm5700, Gm38090, ENSMUSG00000101702,
Hibch, Osgepl1, Gtf3c3, Gm36955, Gm8531, Maip1, Tyw5, Gm17234, Aox3, Bzw1, Clk1, Ppil3, Nif3l1, Ndufb3, Hycc2, Als2, Fzd7, ENSMUSG00000089276, Sumo1, Gm15464, Gm11587, Gm4208, Klf7, Ccnyl1, 2810408I11Rik,
Gm24788, D630023F18Rik, Gm28925, Gm28926, Gm28923, Unc80, Gm15793, Acadl, Atic, Mreg, ENSMUSG00000094655, ENSMUSG00000094050, ENSMUSG00000093956, Xrcc5, Smarcal1, Igfbp5, Tnp1, Teshl, Gm29185, Tmbim1, Catip, Ctdsp1, Ttll4, Cyp27a1, Cryba2,
Ankzf1, Atg9a, Chpf, Tmem198, Gm5257, ENSMUSG00000099996, Gm816, Farsb, ENSMUSG00000099364, ENSMUSG00000072978, Gm37886, Wdfy1, Mrpl44, Dock10, Gm37210, ENSMUSG00000087008, ENSMUSG00000104493, ENSMUSG00000097564, Agfg1, ENSMUSG00000093782, Gm29518, Slc16a14, Gm28884, Psmd1, Armc9,
Dis3l2, Alpi, ENSMUSG00000089613, Usp40, Ugt1a7c, Gm15369, Dnajb3, Ugt1a1, Hjurp, Gm4753, Cops8, Rbm44, Klhl30, Asb1, Ndufa10, Cops9, Gm29482, Capn10, Stk25, Bok, Atg4b, Dtymk, Gal3st2, Gal3st2b, ENSMUSG00000103973,
St8sia4, Gm7967, Rnf152, Gm17634, ENSMUSG00000067017, ENSMUSG00000089206, Zcchc2, Kdsr, Cdh7, Gm3332, Nifk, ENSMUSG00000101179, Tmem177, Ccdc93, ENSMUSG00000081130, Dpp10, Lypd1, Mgat5, Gm37510, ENSMUSG00000101535, Ubxn4, Gm28857, Eif2d, ENSMUSG00000099959, Fam72a,
Slc41a1, Rab29, Cdk18, Gm29629, Nuak2, Ppp1r15b, Kiss1, Sox13, Snrpe, Zbed6, Zc3h11a, Lax1, Atp2b4, Chit1, Adora1, Adipor1, Rabif, Elf3, ENSMUSG00000054412, Kif21b, Gm15850, Ddx59, 9230116N13Rik, Gm37099, Gm4258,
Ptgs2os2, Swt1, Trmt1l, Rnf2, ENSMUSG00000100357, Gm38238, Colgalt2, ENSMUSG00000080950, Npl, Rgs16, Gm25336, Mr1, Gm37622, Acbd6, Qsox1, Axdnd1, ENSMUSG00000101523, ENSMUSG00000102961, ENSMUSG00000046057, ENSMUSG00000103325, Astn1, ENSMUSG00000073528, Mrps14, Cacybp, 4933417C20Rik,
ENSMUSG00000103522, Rabgap1l, Gm38060, Gm37809, Zbtb37, Cenpl, Dars2, Suco, ENSMUSG00000066752, Vamp4, Gm22671, ENSMUSG00000092188, Ntmt2, Gm2343, Nme7, Blzf1, Gm32569, Tbx19, ENSMUSG00000088618, ENSMUSG00000103400, Fmo13, Fam78b, Gm16701, Tmco1, Nuf2,
Rgs4, Ccdc190, Uap1, Gm37748, ENSMUSG00000053925, Fcgr2b, Ndufs2, Gm25151, Klhdc9, Tstd1, F11r, Gm37950, Tagln2, ENSMUSG00000104351, 4933439K11Rik, Crp, Gm24817, Apcs, Cadm3, Ifi208, Ifi203, Fh1, Opn3, Chml, Becn2,
Pld5, Gm38101, ENSMUSG00000093132, Gm26801, Gm37280, Gm37858, Cox20, ENSMUSG00000086350, Drc8, Gm24405, Tfb2m, Cnst, Ahctf1, ENSMUSG00000073486, Lefty2, Pycr2, Tmem63a, Gm36961, Gm23690, Gm5533, Degs1, Gm38108, Gm37223, Iars2, Gm37785,
Gm3809, Spata17, Cenpf, Smyd2, Prox1, Angel2, ENSMUSG00000097845, Tatdn3, Nsl1, Gm38188, Batf3, Gm20203, Nek2, Gm38037, Mir3473c, Traf5, Gm26879, Kcnh1, Gm37334, Mir29b-2, Mir29c, Ulbp3, Gm3318, Gm6667, H60c,
Gm21781, Ccdc170, Fbxo5, Ipcef1, Zc3h12d, Gm25410, ENSMUSG00000111165, Sash1, Gm48753, Gm6150, 4930598N05Rik, Gm31904, Fbxo30, Epm2a, Gm48697, Gm48721, Gm47691, Plagl1, ENSMUSG00000098635, Zc2hc1b, Ltv1, Phactr2, Adat2, Pex3, Gm48843,
Gm37299, Gje1, Gm9535, Ccdc28a, ENSMUSG00000096977, Arfgef3, Gm48546, Gm33056, Olig3, Pex7, Bclaf1, ENSMUSG00000069713, Mtfr2, Rps2-ps3, Gm33728, Sgk1, ENSMUSG00000097739, E030030I06Rik, Gm26581, ENSMUSG00000097012, ENSMUSG00000112397, Rps12, Gm23130, Vnn1, Moxd1
